# ARNT2 (aryl hydrocarbon receptor nuclear translocator 2)

Organism: Homo sapiens
Source: ChEA3 tissue library, pancreas
Content: genes co-expressed with the factor in samples of this tissue

Co-expressed genes (300):
BACE1, NEO1, NRCAM, SIK2, SCAMP5, SORT1, KIF5C, XKR7, SCARB2, SV2A, MAN1A1, SYT11, RTL5, ADCY1, GPR148, ELAPOR1, ATP9A, MEGF9, GNS, MAP6, CHRNB2, GABRB3, ATP6V0A1, ST8SIA3, TBC1D9,
LIG4, UNC13A, SSTR1, ANKH, SLC7A2, KIF3B, DACH1, PARM1, GPR119, TMEM63C, NCAM1, CYB561D1, DNAJC6, HEPACAM2, INA, ATP6V1B2, SH3GL2, DYNLL2, PKD2, KIDINS220, FMN2, RCAN3, TMED8, DENND11, CRMP1,
CMTM4, VWA5A, CLCN4, ENPP2, PCSK2, MAGEL2, GNAO1, CACNA2D2, PNMA8A, ATXN7L3B, SLC7A8, ADGRG2, ANGEL1, CERS6, SLC4A8, HOOK1, NPTXR, MGAT4A, AMIGO1, MTMR7, UBL3, PAFAH1B1, TNKS, TUSC3, CERK,
PLCXD3, ZMYND11, SIK3, SNAP91, PCDHGA2, TMEM263, C14orf132, OS9, SYT7, APH1B, CHGB, TMEM178B, TMX4, RAPGEF4, NDFIP1, TUNAR, LRP11, NR3C2, TSPYL5, RCAN2, GGA2, KLHDC10, GCG, SEC31A, EPB41L3,
SPIN1, PPP3CB, FOXO1, PREPL, AFF4, CREB3L2, ATRN, RAB9B, SYT4, APPL2, KLHL9, RAB3C, CERKL, SLC30A8, ARMCX4, RAP1GAP2, RGL1, PPM1L, UNC119B, NFASC, PNMA1, SEC24D, MYO1D, TMCC3, COBL,
SEPTIN3, SCG3, PCDHA6, RGP1, SDC2, AKAP11, SEMA5A, PRRC1, SMARCA2, ARFGEF3, ZFYVE9, RP11-554D14.2, SEZ6L, SLC16A12, SYT13, RASGRF1, PGRMC2, IGSF11, PCDHB15, SLC38A4, SGCB, DIRAS2, C6orf89, PJA2, TBC1D20,
SCG2, EPM2AIP1, PAM, TTC39A, TENM3, CD200, TAPT1, CDS2, PPP2CB, IDS, MAP9, CPE, GRSF1, SDK1, NOL4, G3BP2, TM9SF2, FNDC3A, DUSP3, SLC4A10, CDC50A, KL, ACLY, CPNE3, PNMA2,
RP11-554D14.4, PGBD5, FAR2P2, TSPAN7, BCL2L2, BTBD3, GPRASP3, HS6ST3, SGPP2, FBXO21, CLCN3, ALPK3, FGF14, RADX, CSRNP3, PTGER3, CNIH2, TMEM164, CHST9, UNC79, CD99L2, TSPYL4, PLXNC1, FNBP1L, BCL9,
MOB1B, PAPSS2, GPR27, TMOD2, GNAS, HCFC2, SEC22B, HCN4, MAP3K15, SLC6A17, GABRG2, DUSP16, LMBRD1, KIAA0232, ELMO2, PTPRN2, GCH1, NAP1L2, SMAD4, PCDHA8, MAP7, JAKMIP2, GLIS3, ATP10D, SYP,
SMPD1, RYBP, NSF, UBR3, AHCYL1, SYN1, CNTN4, TRIQK, ZDHHC2, PPM1H, SLC8A2, SIM1, SALL2, PDE3B, CLSTN2, SSR1, AL049829.1, MARCHF8, C3orf80, MTMR3, MYO1B, TNKS2, DCTN4, ENAM, MAFB,
KIF13A, PDE4DIP, CACNA2D1, NAP1L3, RNF180, CELF3, DSP, CACNG5, PRICKLE2, MTMR6, ALDH1A1, PEG10, SLC46A1, SURF4, LONRF2, ACVR1B, GLS, NBEA, RP11-407N17.3, MAP2, SPRYD3, CPLX2, MEI4, ENTPD4, AVPR1B,
MFSD6, CPD, NSG2, PTPRT, TCAF1, PPM1E, ERO1B, CPNE4, SLC22A15, CLU, TMEM200A, CASR, MBOAT4, ITFG1, G6PC2, SLC39A6, OCRL, ARMCX2, ZNF664, APBA1, ELOVL4, STXBP1, PUM1, MAGEE1, INPP5F
